arrhythmogenic right ventricular dysplasia 13
Rattus norvegicus, Alliance of Genome Resources disease annotations

An arrhythmogenic right ventricular dysplasia that has material basis in heterozygous mutation in the CTNNA3 gene on chromosome 10q21.

Identifier: DOID:0110084
Synonyms: arrhythmogenic right ventricular cardiomyopathy 13; ARVC13; ARVD13; familial arrhythmogenic right ventricular dysplasia 13
Parent terms: is a arrhythmogenic right ventricular cardiomyopathy; is a autosomal dominant disease
Evidence codes: IEA electronic annotation

Associated genes (1):
- Ctnna3 (catenin alpha 3): implicated via orthology, IEA based on CTNNA3 (Hsa)
